Organism: Mus musculus
Source: Mouse Genome Informatics, Mammalian Phenotype annotations of single-gene genotypes

Genes whose perturbation gives this phenotype (14):
- Arg1 (arginase, liver): Arg1<tm1Rki>/Arg1<tm1Rki> PMID:12052859
- Asl (argininosuccinate lyase): Asl<tm1Wjc>/Asl<tm1Wjc> PMID:12559843; Asl<tm1Brle>/Asl<tm1Brle> PMID:22081021
- Ass1 (argininosuccinate synthetase 1): Ass1<tm1Bay>/Ass1<tm1Bay> PMID:8197477; Ass1<fold>/Ass1<fold> PMID:20724589; Ass1<bar>/Ass1<bar> PMID:20724589; 1 more
- Btd (biotinidase): Btd<tm1Bwol>/Btd<tm1Bwol> PMID:21051254
- Ca5a (carbonic anhydrase 5A): Car5a<tm1Sly>/Car5a<tm1Sly> PMID:23589845
- Cps1 (carbamoyl-phosphate synthetase 1): Cps1<tm1Mw>/Cps1<tm1Mw> PMID:9862865
- Hnf1a (HNF1 homeobox A): Hnf1a<tm1Mya>/Hnf1a<tm1Mya> PMID:8598044; Hnf1a<tm2Mya>/Hnf1a<tm2Mya> PMID:8598044
- Mmut (methylmalonyl-Coenzyme A mutase): Mmut<tm1.1Mrb>/Mmut<tm1.1Mrb> PMID:27519416; Mmut<tm1Pai>/Mmut<tm1.1Mrb> PMID:27519416
- Nags (N-acetylglutamate synthase): Nags<tm1(KOMP)Vlcg>/Nags<tm1(KOMP)Vlcg> PMID:22503289
- Oat (ornithine aminotransferase): Oat<tm1Dva>/Oat<tm1Dva> PMID:7550347
- Otc (ornithine transcarbamylase): Otc<spf-ash>/Y PMID:3162766; Otc<spf>/Otc<spf> PMID:1575747; Otc<spf>/Y PMID:7707692; 3 more
- Pck1 (phosphoenolpyruvate carboxykinase 1, cytosolic): Pck1<tm1Rwh>/Pck1<tm1Rwh> PMID:16300682
- Slc22a5 (solute carrier family 22 (organic cation transporter), member 5): Slc22a5<jvs>/Slc22a5<jvs> PMID:1996978
- Slc7a7 (solute carrier family 7 (cationic amino acid transporter, y+ system), member 7): Slc7a7<Gt(OST41878)Lex>/Slc7a7<Gt(OST41878)Lex> PMID:17376816

Phenotype: increased circulating ammonia level
significantly elevated levels of ammonia or its compounds in blood; often associated with liver failure and hepatic encephalopathy
Identifier: MP:0005309
Synonyms: hyperammonaemia; hyperammonemia; increased blood ammonia level
Parent terms: is a abnormal circulating ammonia level
